Organism: Danio rerio
Source: Alliance of Genome Resources disease annotations
Evidence codes: IEA electronic annotation

Associated genes (1):
- dguok (deoxyguanosine kinase): implicated via orthology, IEA based on DGUOK (Hsa)

Disease: autosomal recessive progressive external ophthalmoplegia with mitochondrial DNA deletions 4
A chronic progressive external ophthalmoplegia characterized by adult onset of eye muscle weakness and proximal limb muscle weakness that has material basis in homozygous or compound heterozygous mutation in the DGUOK gene on chromosome 2p13.1.
Identifier: DOID:0111516
Synonyms: adult-onset multiple mitochondrial DNA deletion syndrome due to DGUOK deficiency; adult-onset multiple mtDNA deletion syndrome due to DGUOK deficiency; PEOB4; progressive external ophthalmoplegia, autosomal recessive 4
Parent terms: is a Progressive External Ophthalmoplegia with Mitochondrial DNA Deletions, Autosomal Recessive
